Organism: Homo sapiens
Source: ENCORI (starBase), predicted sites supported by Argonaute CLIP-seq

Targets (2013):
AASDHPPT, ABCA1, ABCA5, ABCD1, ABHD15, ABI2, ABI3BP, ABL2, ABLIM1, AC004687.2, AC005324.3, AC010132.3, AC010323.1, AC068896.1, AC078815.1, AC087289.3, AC091551.1, AC092143.1, AC092329.3, AC116366.1, AC118553.2, AC244197.3, ACAP2, ACAT1, ACER3,
ACSL4, ACTG1, ACTN2, ACTR2, ACVR1B, ACVR1C, ACVR2A, ACVR2B, ADAM10, ADAM19, ADAM22, ADAM9, ADAMTS9, ADARB1, ADCY1, ADCY6, ADD3, ADGRA3, ADGRL3, ADGRL4, ADH5, ADIPOR2, ADNP, ADNP2, AEBP2,
AEN, AFAP1L1, AFDN, AFF1, AFF4, AFP, AGAP1, AGFG1, AGO1, AGO2, AGPAT3, AHR, AIFM2, AIRIM, AKAP11, AKAP12, AKIRIN1, AL135905.2, AL353671.1, AL353795.4, AL358113.1, AL358472.6, ALDH1A1, ALDH9A1, ALG11,
ALG2, ALMS1, AMFR, AMOTL1, ANGEL1, ANGEL2, ANKFY1, ANKHD1, ANKRD10, ANKRD13C, ANKRD50, ANKRD52, ANO5, ANP32B, ANXA2, AP1S2, AP3B1, AP3S1, APAF1, APLP2, APMAP, APOLD1, APP, APPBP2, APPL1,
ARAP2, ARF3, ARF6, ARFGEF2, ARHGAP17, ARHGAP20, ARHGAP35, ARHGAP5, ARHGEF5, ARID3B, ARK2N, ARL10, ARL14EP, ARL15, ARL2BP, ARL6IP1, ARL8B, ARMC1, ARNT2, ARPC1A, ARPP19, ARPP21, ARRDC3, ARRDC4, ARSJ,
ASAP1, ASB1, ASF1A, ASH1L, ASNS, ASXL1, ATAD1, ATE1, ATG13, ATG16L1, ATG2B, ATMIN, ATP11B, ATP11C, ATP13A3, ATP1B1, ATP1B3, ATP2B1, ATP2B2, ATP2B4, ATP2C1, ATP5MJ, ATP5MK, ATP6V1B2, ATP6V1C1,
ATP6V1E1, ATP7B, ATP8A1, ATRN, ATRNL1, ATXN10, ATXN2, ATXN7, ATXN7L1, ATXN7L3, ATXN7L3B, AUH, AUNIP, AUTS2, AVL9, AZIN1, B4GALT1, B4GALT3, B4GALT5, B4GALT6, B4GAT1, BACH1, BAG2, BAZ2A, BAZ2B,
BBS10, BBX, BCAP29, BCAS2, BCL2L11, BDKRB2, BECN1, BET1, BICD2, BLCAP, BLM, BLTP1, BLTP3B, BMF, BMI1, BMP2K, BMPR2, BNIP2, BNIP3L, BOD1L1, BOK, BORCS7, BPNT2, BRWD1, BTBD1,
BTBD3, BTBD8, BTG2, BTLA, BTN3A2, C11orf24, C11orf58, C12orf76, C17orf58, C18orf32, C19orf12, C1orf198, C1QL3, C2orf69, C3orf38, C3orf52, C5orf15, C6orf62, C8orf33, C8orf58, C9orf85, CA2, CACNB2, CACUL1, CACYBP,
CADM3, CALCRL, CALU, CAMK2D, CAMK2N1, CAMSAP2, CANX, CAPRIN1, CARD8, CASD1, CASP3, CASP7, CAVIN2, CBFA2T2, CBLL1, CBX2, CBX5, CCDC138, CCDC174, CCDC186, CCDC28A, CCDC32, CCDC43, CCDC50, CCDC71L,
CCK, CCL2, CCND1, CCNF, CCNG1, CCNL1, CCNT2, CCSAP, CCZ1, CD109, CD164, CD200R1, CD274, CD47, CD48, CD55, CD59, CD69, CD93, CDC23, CDC42, CDC42BPA, CDC42SE2, CDC50A, CDC50B,
CDC73, CDCP1, CDH1, CDIN1, CDK17, CDK6, CDKL2, CDKN2B, CDS2, CDV3, CDYL, CEBPA, CEBPG, CELF1, CELF2, CEMIP, CEMIP2, CENPB, CENPC, CEP350, CEPT1, CFDP1, CFL2, CGGBP1, CHD2,
CHD7, CHGB, CHL1, CHSY1, CHUK, CILK1, CKAP4, CLASP2, CLCN3, CLCN4, CLDN1, CLDN12, CLDND1, CLINT1, CLK2, CLK3, CLMP, CLTC, CMIP, CMTM4, CMTR2, CNN2, CNNM2, CNOT2, CNOT4,
CNOT6, CNOT6L, CNOT7, CNOT8, CNTN1, CNTN2, CNTNAP5, COG8, COL12A1, COL1A1, COL1A2, COL21A1, COL4A5, COL5A2, COL6A1, COL6A3, COL7A1, COQ7, COX15, COX20, CPD, CPEB2, CPEB3, CPEB4, CPLX2,
CPM, CPNE3, CPNE8, CPOX, CPSF4, CPSF6, CPSF7, CPTP, CREBBP, CREBRF, CREBZF, CRISPLD1, CRTAP, CSGALNACT2, CSNK2A1, CTBP2, CTCF, CTDNEP1, CTNNBIP1, CTNND2, CTPS1, CTR9, CTSB, CTSL, CUX1,
CWC25, CXCL12, CXCL2, CXCL5, CYBB, CYBRD1, CYP51A1, DAB2, DAG1, DAPK1, DAZAP2, DBNDD2, DBR1, DBT, DCAF12, DCBLD1, DCBLD2, DCK, DCLK1, DCLRE1B, DCP1A, DCP2, DCTN4, DCUN1D1, DCUN1D3,
DCUN1D4, DCUN1D5, DDAH1, DDB1, DDIT3, DDX21, DDX3X, DDX3Y, DDX47, DDX5, DEF8, DEK, DENND4C, DENND5A, DENR, DEPDC1, DHCR24, DHFR, DHX15, DHX33, DICER1, DIDO1, DIP2B, DIRAS2, DLD,
DLX2, DMWD, DMXL2, DNAJB12, DNAJB4, DNAJB6, DNAJC11, DNAJC12, DNAJC24, DNAJC30, DNAJC6, DOCK10, DOK6, DPY19L4, DSC2, DTL, DTNA, DUS4L-BCAP29, DUSP3, DUSP5, DYNC2LI1, DYNLT1, DYRK1A, DYRK2, DZIP3,
EAF1, EBF3, ECHDC1, EDEM1, EDIL3, EEA1, EEF1AKMT2, EEF2K, EEIG2, EFCAB14, EFNA5, EFR3A, EGLN2, EHF, EID2, EIF1, EIF1AD, EIF1AX, EIF2A, EIF2B4, EIF3F, EIF4EBP2, EIF5, EIPR1, ELAVL1,
ELAVL2, ELF2, ELF4, ELK1, ELL2, ELOVL5, ELP5, EML4, EMSY, ENC1, ENO1, ENO2, ENPP4, ENPP5, EOGT, EPAS1, EPB41, EPC1, EPDR1, EPG5, EPM2AIP1, EPN1, EPS15, ERBB4, ERBIN,
ERC1, ERCC6L2, EREG, ERG28, ERGIC1, ERH, ERI1, ERLIN2, ERMP1, ERN1, ERO1A, ERRFI1, ESRRG, ETNK1, ETV5, EXOC1, EXOC5, EXOC8, EZH1, EZR, F2R, FAM107A, FAM107B, FAM110B, FAM120AOS,
FAM131A, FAM168B, FAM169A, FAM171A1, FAM171B, FAM180A, FAM199X, FAM217B, FAM222B, FAM234B, FAM89A, FANCA, FANCG, FASN, FASTKD3, FAT1, FAT3, FBN1, FBN2, FBXL18, FBXO10, FBXO11, FBXO28, FBXO3, FBXO30,
FBXO32, FBXW11, FDFT1, FDX1, FERMT2, FGB, FGD4, FGD6, FGF12, FGF5, FGF7, FHIP2A, FHOD1, FIGN, FILIP1, FIP1L1, FKBP5, FLNB, FLRT2, FLVCR1, FMNL2, FMR1, FNBP1L, FNBP4, FNDC3B,
FNIP1, FNIP2, FNTA, FOXB1, FOXJ3, FOXK1, FOXL2, FOXN2, FOXP1, FRAT2, FRK, FRMD6, FRMD8, FRY, FRYL, FRZB, FSAF1, FSD1L, FUBP3, FUCA1, FUCA2, FUT4, FUT9, FYN, FZD3,
FZD5, G2E3, G3BP1, G3BP2, GAB2, GABRB2, GABRB3, GALNT1, GALNT10, GALNT11, GATD1, GATM, GCC2, GCH1, GCNT4, GCOM1, GEMIN2, GET1, GFOD1, GFPT1, GFRA1, GGCT, GGNBP2, GHITM, GID4,
GIMAP7, GINS1, GINS2, GJA1, GK5, GLCE, GLI3, GLO1, GLS, GLYR1, GNA12, GNAI3, GNAS, GNB4, GNG12, GNL3L, GNPDA1, GNPTAB, GOLGA7B, GOLIM4, GOLM1, GOLM2, GOLT1B, GOPC, GPAT3,
GPATCH2, GPBP1, GPCPD1, GPR176, GPR180, GPRC5B, GPSM1, GPX3, GRIK2, GRK2, GSDME, GSK3B, GSPT1, GTF2E2, GTF3C4, GTSE1, GUCY1B1, GXYLT1, H2AZ2, H3-3B, H4C14, HACD2, HAPSTR1, HAS2, HAS3,
HAUS3, HAUS6, HAUS8, HDAC2, HDDC2, HDGFL3, HEATR5A, HEBP1, HECTD1, HECTD3, HEG1, HELZ, HES1, HEXIM1, HEY1, HHIP, HIC1, HIPK1, HIPK2, HIPK3, HIVEP2, HK2, HLA-B, HMG20A, HMGB2,
HMGCS1, HMGN3, HMGN4, HMGXB4, HMMR, HNRNPA2B1, HNRNPA3, HNRNPDL, HNRNPF, HNRNPH3, HNRNPL, HNRNPR, HNRNPU, HOXA3, HOXB4, HOXB6, HOXC11, HOXC4, HOXD10, HP1BP3, HS2ST1, HS6ST2, HS6ST3, HSDL1, HSP90B1,
HSPA12A, HSPA13, HSPD1, HSPH1, HTT, HYCC1, HYCC2, ICE1, ICMT, ID4, IDH1, IDI1, IDS, IFI6, IFNAR1, IGDCC3, IGF2BP1, IL11, IL1RAP, IL21R, IL6R, INHBE, INO80D, INPP5A, INSIG1,
INSR, INTS1, IPCEF1, IPMK, IPO5, IPO8, IPO9, IPPK, IQGAP2, IRAK2, IREB2, IRF2, IRF2BP2, IRS2, ITCH, ITFG1, ITGA1, ITGAV, ITGB1, ITGB3, ITGB8, ITM2A, ITM2C, ITSN1, IVD,
JADE3, JAG1, JAK1, JAM2, JAM3, JARID2, JAZF1, JCAD, JDP2, JMJD1C, KALRN, KBTBD8, KCNAB1, KCNK1, KCNK5, KCTD12, KCTD20, KCTD3, KDELR2, KDM4A, KDM7A, KDR, KHNYN, KHSRP, KIAA0040,
KIAA1549, KIF11, KIF1A, KIF1B, KIF21B, KIF2A, KIF5B, KITLG, KIZ, KLF10, KLF12, KLF3, KLF5, KLHL12, KLHL15, KLHL24, KLHL28, KLHL5, KMT2A, KMT2C, KMT2D, KMT5A, KPNA1, KPNA4, KPNA5,
KPNB1, KRIT1, LAMP1, LAMTOR1, LAMTOR3, LANCL1, LARGE1, LARP4, LARS2, LASP1, LBR, LCOR, LDHB, LEMD3, LHFPL2, LIFR, LIMA1, LIMK2, LIN28B, LIN7C, LINGO1, LIPA, LIPT2, LITAF, LMAN2,
LMBR1, LMLN, LMNB1, LONRF2, LPAR1, LPGAT1, LPIN2, LPL, LPP, LRCH1, LRCH2, LRIG1, LRP6, LRPPRC, LRRC17, LRRC4, LRRC40, LRRC58, LRRC8C, LSAMP, LSM14A, LTAP1, LTO1, LTV1, LUC7L3,
LYRM7, LYSMD1, LZTS3, MACF1, MADD, MAK16, MAML1, MAN1A2, MANF, MAP1A, MAP1LC3B, MAP2K1, MAP2K4, MAP3K1, MAP3K2, MAP3K20, MAP3K21, MAP3K3, MAP3K5, MAP3K8, MAP4, MAP4K3, MAP4K4, MAP7D1, MAPK1,
MAPK10, MAPK14, MAPK1IP1L, MAPK6, MAPK9, MAPRE1, MARCHF5, MARCKS, MARCKSL1, MAT2A, MATR3, MBLAC2, MBNL1, MBNL2, MBOAT2, MBTD1, MCFD2, MCL1, MCM4, MDFIC, MDK, MDM2, MED13L, MED4, MESD,
MET, METTL13, METTL2A, METTL3, MEX3C, MEX3D, MFAP3L, MFHAS1, MFN1, MFSD1, MFSD8, MGA, MGAT4A, MIA2, MICU3, MID1, MIDEAS, MIDN, MIEF1, MIER1, MIER3, MIGA1, MIMS2, MINDY2, MIS18A,
MKLN1, MLLT10, MMGT1, MOB1A, MOB1B, MOGS, MORF4L2, MOSPD1, MRC1, MRC2, MRPL35, MRPL37, MRPL38, MRPL4, MRPL44, MRPL50, MRPL54, MRPS23, MRPS35, MRS2, MRTFB, MSL1, MSL2, MSMO1, MT1E,
MT2A, MTCL1, MTDH, MTERF1, MTERF4, MTF1, MTF2, MTMR3, MTMR4, MTMR6, MTMR9, MTPN, MTR, MTURN, MTUS1, MYB, MYCT1, MYL12B, MYNN, MYO6, MYO9A, MYZAP, N4BP1, N4BP2L1, N4BP2L2,
NAA15, NAA50, NAB1, NACC1, NACC2, NAF1, NALF2, NAP1L1, NAP1L3, NAP1L5, NAPEPLD, NAT10, NCAPG, NCBP1, NCBP3, NCOA1, NCOA2, NCOA3, NCOA4, NCOA6, NDC1, NDFIP2, NDST1, NDUFA2, NDUFA5,
NDUFA7, NDUFA8, NDUFC1, NECAB1, NECTIN1, NEDD4, NEFL, NEK6, NEK7, NEMP1, NFE2L2, NFIA, NFIB, NHERF1, NHLRC2, NHLRC3, NIN, NIPA1, NIPAL2, NIPAL3, NIPSNAP2, NLGN1, NLK, NMNAT1, NOAZFP,
NOL11, NOL4, NOL4L, NONO, NOP56, NOTCH2, NPAT, NPEPPS, NPM1, NPR3, NR1D2, NR4A1, NR5A2, NR6A1, NRCAM, NRGN, NRXN1, NRXN3, NSD2, NT5DC3, NTN4, NTRK2, NTRK3, NUAK2, NUCKS1,
NUDCD2, NUDT12, NUDT21, NUDT3, NUFIP2, NUP210, NUP43, NUP50, NUP98, NUS1, NXF1, OBI1, OCIAD1, OGT, OLA1, OLFM1, ONECUT2, OPALIN, ORC4, ORMDL1, ORMDL3, OSBPL8, OSER1, OTUB1, OTUD4,
OXCT1, OXR1, PAAF1, PACS1, PAFAH1B1, PAFAH2, PAIP2, PAK2, PAK6, PALLD, PALM2AKAP2, PALS1, PANK3, PAPOLA, PAPOLG, PARD6B, PARVA, PAX5, PAXBP1, PBRM1, PBX1, PBXIP1, PCDHA1, PCDHA10, PCDHA11,
PCDHA12, PCDHA13, PCDHA2, PCDHA3, PCDHA4, PCDHA5, PCDHA6, PCDHA7, PCDHA8, PCDHA9, PCDHAC1, PCDHAC2, PCGF1, PCGF5, PCLO, PCMTD2, PCNX4, PDCD4, PDE4B, PDE7A, PDE8A, PDE8B, PDF, PDGFA, PDIA6,
PDK3, PDK4, PDPK1, PEAK1, PEBP1, PEG10, PEX19, PEX2, PEX5L, PFKFB4, PGAP1, PGAP3, PGRMC2, PHACTR2, PHC2, PHF10, PHF20L1, PHF6, PHLDA1, PI15, PIGK, PIGS, PIGY, PIK3C2A, PIK3R1,
PIK3R3, PIKFYVE, PIP4K2A, PIP4K2B, PIP5K1C, PITPNA, PJA2, PKDCC, PKIA, PKN2, PKP2, PKP4, PLAG1, PLAGL2, PLAU, PLEKHH1, PLXNA1, PM20D2, PMAIP1, PMEPA1, PNISR, PNMA1, PNMA2, PNN, PNPLA3,
PNPLA8, PNPO, PNRC1, PNRC2, POGZ, POLM, POLR1F, POLR2M, POLR3F, POM121, POM121C, POMK, POMT2, PON2, POU2F1, POU3F3, PPARA, PPAT, PPFIA2, PPFIBP1, PPIF, PPM1A, PPM1D, PPM1K, PPME1,
PPP1CB, PPP1R12A, PPP1R14C, PPP1R3C, PPP2CA, PPP2R1A, PPP2R5E, PPP6C, PPWD1, PRCP, PRDM1, PRDM13, PRDM2, PRDX3, PRELID3B, PREP, PRKACB, PRKAR1A, PRKAR2B, PRKCE, PRKCI, PRKCSH, PRKD3, PRKDC, PRLR,
PRMT6, PROSER1, PRP4K, PRR14L, PRRG1, PRRG4, PRTG, PRUNE1, PRXL2C, PSAP, PSD3, PSMA2, PTAR1, PTBP3, PTEN, PTGER4, PTGFRN, PTK2, PTK2B, PTN, PTP4A1, PTP4A2, PTPDC1, PTPN1, PTPN11,
PTPN14, PTPN21, PTPN4, PTPRB, PTPRE, PTPRJ, PUDP, PUM2, PURA, PURB, PVR, PWWP2A, PXDN, PYURF, QKI, QSER1, QSOX2, RAB10, RAB11FIP2, RAB13, RAB14, RAB2A, RAB35, RAB39B, RAB3C,
RAB3GAP1, RAB3IP, RAB4B-EGLN2, RAB6B, RAB8B, RACGAP1, RAD1, RAD21, RAD23B, RAD50, RAI14, RANBP6, RAP1A, RAP1B, RAP2A, RAP2B, RAPGEF2, RASD1, RASGEF1B, RASSF2, RASSF3, RBM12, RBM12B, RBM25, RBM26,
RBM27, RBM47, RBM8A, RBSN, RC3H2, RCBTB1, RCHY1, RCN1, RCOR1, RDH10, RDX, REEP1, REEP5, REPS2, RESF1, RETREG1, RETREG3, RFFL, RFK, RFWD3, RFX3, RGS5, RHOB, RHOT1, RIC1,
RIDA, RIF1, RIGI, RIN2, RIPOR2, RIT1, RLIG1, RMDN3, RNF10, RNF111, RNF138, RNF141, RNF144B, RNF146, RNF149, RNF152, RNF169, RNF19A, RNF2, RNF213, RNF217, RNF38, RNF4, RO60, ROBO1,
ROCK1, RPIA, RPL17-C18orf32, RPL31, RPN2, RPRD1A, RPRD2, RPS10-NUDT3, RPS6KA3, RPS6KA5, RRAS2, RREB1, RRM2, RRM2B, RRP15, RSBN1, RSPH3, RTF2, RTN3, RUBCN, RUNX1, RYBP, S1PR1, SACS, SAFB,
SAFB2, SAMD8, SAMD9, SAMTOR, SAR1A, SATB1, SATB2, SBNO1, SCAF4, SCAMP4, SCG5, SCN2A, SCYL1, SDC2, SDCBP, SDE2, SDF2, SDHAF2, SEC14L1, SEC16A, SEC23A, SEC23IP, SEC24A, SEC24C, SEC62,
SECISBP2, SEH1L, SEL1L, SELENOI, SEMA5A, SEMA6D, SENP6, SEPHS1, SEPTIN10, SEPTIN11, SEPTIN2, SEPTIN3, SEPTIN4, SERINC1, SERINC3, SERPINE1, SERTAD4, SESN2, SESN3, SET, SETD1B, SETD2, SETD5, SETD7, SETDB1,
SETX, SF1, SF3B3, SFT2D1, SFXN1, SFXN5, SGK1, SGPL1, SGPP1, SH3BP4, SH3BP5, SH3PXD2A, SH3RF1, SHB, SHTN1, SIK2, SIKE1, SIPA1L1, SIPA1L2, SIRPA, SIX4, SKA2, SKAP2, SKIL, SKP1,
SLC11A2, SLC12A2, SLC16A2, SLC16A6, SLC17A5, SLC19A1, SLC19A2, SLC1A1, SLC1A3, SLC20A1, SLC25A24, SLC25A36, SLC25A4, SLC27A1, SLC2A13, SLC30A1, SLC30A3, SLC30A4, SLC31A1, SLC35B4, SLC36A1, SLC38A1, SLC38A12, SLC38A2, SLC38A9,
SLC39A10, SLC39A13, SLC39A14, SLC44A5, SLC4A10, SLC4A4, SLC4A7, SLC5A3, SLC6A6, SLC71A1, SLC7A1, SLC7A11, SLC7A2, SLC7A6, SLC8A1, SLC9A1, SLC9A6, SLCO4C1, SMAD2, SMAD3, SMAD4, SMAD5, SMARCC1, SMARCD1, SMC1A,
SMCO4, SMCR8, SMG1, SMIM13, SMIM3, SMIM30, SMS, SMURF2, SNAI2, SNAP29, SNCA, SNCB, SND1, SNRK, SNRPC, SNRPE, SNTB2, SNUPN, SNX24, SNX25, SNX27, SNX30, SNX5, SOD1, SORBS2,
SOWAHC, SOX21, SOX5, SPARC, SPATA2, SPCS3, SPECC1L, SPIN1, SPIN4, SPOCK1, SPOPL, SPRED2, SPRY2, SPRY4, SPSB4, SPTBN1, SPTSSB, SPTY2D1, SRF, SRPK1, SRPK2, SRSF1, SRSF6, SS18, SSBP2,
SSH2, SSR1, SSR3, SSRP1, ST6GALNAC3, ST7, ST8SIA3, STAM2, STARD7, STAT2, STAT3, STAT5B, STAU2, STEAP2, STK35, STK4, STRADB, STRN, STRN3, STRN4, STS, STT3B, STX12, STX16, STX17,
STX3, STX6, STXBP6, SUCO, SULF2, SUMO1, SUPT4H1, SUV39H2, SV2A, SVIP, SWAP70, SWT1, SYNE1, SYNJ1, SYNJ2BP, SYNPO2, SYNRG, SYPL1, SYS1, SYS1-DBNDD2, SYT1, SYT4, TACC1, TADA1, TAF1D,
TAF9B, TAL1, TANK, TAOK1, TARDBP, TATDN3, TAX1BP1, TBC1D20, TBC1D24, TBC1D2B, TBC1D4, TBC1D9, TBCA, TBX5, TCIM, TCP11L1, TDP2, TEAD1, TEK, TENM3, TENT5A, TET3, TEX15, TFAM, TFPI,
TFPI2, TFRC, TGFA, TGFB2, TGFBI, TGFBR2, TGFBR3, TGIF1, THAP6, THBS4, THOC2, THRAP3, THRB, THSD1, THSD4, THY1, TIA1, TICRR, TIMP2, TIPARP, TIPRL, TIRAP, TJP1, TJP2, TK2,
TLE4, TLK1, TLNRD1, TMA16, TMCC3, TMED10, TMED2, TMED5, TMED7, TMED9, TMEM101, TMEM109, TMEM127, TMEM132B, TMEM150C, TMEM167A, TMEM170A, TMEM170B, TMEM178B, TMEM182, TMEM245, TMEM248, TMEM250, TMEM263, TMEM33,
TMEM38B, TMEM50A, TMEM64, TMEM68, TMEM70, TMEM87B, TMF1, TMOD2, TMOD3, TMPO, TMTC3, TMX1, TMX3, TNFAIP3, TNFRSF10B, TNKS2, TNPO1, TNRC6A, TNRC6B, TNRC6C, TNS3, TNS4, TOB2, TOMM20, TOP1,
TOP2A, TOP2B, TOPBP1, TOR1A, TOX, TOX3, TP53I11, TP53INP1, TP53INP2, TPI1, TPM1, TRAK1, TRAK2, TRAM2, TRAPPC11, TRAPPC2, TRAPPC6B, TRIB1, TRIM2, TRIM23, TRIM25, TRIM33, TRIM35, TRIM36, TRIM37,
TRIM59, TRIOBP, TRMT10A, TRPM7, TRPS1, TRRAP, TRUB1, TSHZ3, TSLIG3A, TSN, TSNAX, TSPAN3, TSPYL4, TSPYL5, TSR2, TTBK2, TTC19, TTL, TTLL7, TTPAL, TUBB3, TUSC2, TUT4, TXLNG, TXNIP,
TXNRD1, UBA6, UBAP2, UBE2D1, UBE2D3, UBE2G1, UBE2K, UBE2M, UBE2O, UBE2Q1, UBE2R2, UBE2V2, UBE2Z, UBE3A, UBE4A, UBL3, UBN2, UBQLN2, UBR1, UBR3, UBTD2, UFM1, UHMK1, UMPS, UNC13A,
UQCC1, UQCR10, UQCRFS1, URGCP, USO1, USP14, USP22, USP24, USP28, USP31, USP46, USP53, USP54, USP9X, USP9Y, UTP14C, UTP25, VAPA, VAT1L, VCAN, VCL, VCP, VCPIP1, VEGFA, VEZF1,
VHL, VKORC1L1, VPS35, VPS4B, VPS50, VRK3, VTI1B, WAC, WASF1, WASF2, WASF3, WASHC4, WASL, WBP2, WDFY1, WDR36, WDR37, WDR47, WDR48, WDR7, WEE1, WHAMM, WIPF1, WNK1, WNT5A,
WSB1, WSB2, WSCD1, WTAP, WWC2, XIAP, XKR8, XPNPEP3, XPO1, XPO6, XPO7, XRN1, YES1, YOD1, YTHDF1, YTHDF3, YWHAE, YWHAG, YY1, ZBED1, ZBTB1, ZBTB11, ZBTB18, ZBTB2, ZBTB21,
ZBTB33, ZBTB34, ZBTB37, ZBTB39, ZBTB41, ZBTB43, ZBTB44, ZC3H12C, ZC3H13, ZC3H14, ZC3H8, ZC3HAV1, ZCCHC14, ZCCHC2, ZDBF2, ZDHHC17, ZEB1, ZFHX3, ZFHX4, ZFP36L1, ZFP62, ZHX1, ZIC1, ZIC2, ZIC5,
ZKSCAN1, ZMIZ1, ZMPSTE24, ZMYM2, ZMYM4, ZMYND11, ZNF100, ZNF107, ZNF114, ZNF117, ZNF12, ZNF124, ZNF138, ZNF140, ZNF141, ZNF148, ZNF189, ZNF207, ZNF208, ZNF212, ZNF217, ZNF226, ZNF227, ZNF230, ZNF234,
ZNF236, ZNF24, ZNF25, ZNF253, ZNF254, ZNF257, ZNF260, ZNF263, ZNF267, ZNF273, ZNF275, ZNF280C, ZNF281, ZNF286A, ZNF292, ZNF317, ZNF320, ZNF326, ZNF329, ZNF33A, ZNF343, ZNF382, ZNF417, ZNF419, ZNF429,
ZNF43, ZNF430, ZNF431, ZNF432, ZNF445, ZNF451, ZNF462, ZNF468, ZNF469, ZNF480, ZNF493, ZNF506, ZNF512, ZNF518A, ZNF518B, ZNF521, ZNF525, ZNF543, ZNF558, ZNF569, ZNF579, ZNF585A, ZNF587, ZNF592, ZNF616,
ZNF626, ZNF627, ZNF629, ZNF644, ZNF655, ZNF664, ZNF669, ZNF675, ZNF678, ZNF680, ZNF681, ZNF682, ZNF696, ZNF697, ZNF699, ZNF708, ZNF714, ZNF717, ZNF718, ZNF721, ZNF724, ZNF726, ZNF730, ZNF732, ZNF737,
ZNF740, ZNF761, ZNF765, ZNF786, ZNF800, ZNF805, ZNF91, ZNF92, ZNFX1, ZNRF2, ZSCAN18, ZYG11B, ZZZ3

microRNA: hsa-miR-23a-3p
